# GOMF_SEQUENCE_SPECIFIC_DNA_BINDING

Organism: Mus musculus
Source: MSigDB 2026.2.Mm, GO molecular function

sequence-specific DNA binding

Members (1488):
Zkscan2, Zfp768, Hoxc6, Hnrnpu, Hdx, Stat3, Ahrr, Gm5141, Tbp, Hoxa9, Prdm5, Hoxa10, Zbtb2, Zfp345, Zfp951, Zkscan3, Sars1, Uncx, Dlx2, Dmrtc2, Mael, Irf2, Bhlhe23, Zfp369, Gabpb1,
Zfp568, Hmgb2, Zfp945, Mbd2, Upf1, Rbak, Tbx2, Zfp319, Nr3c1, Zfp1007, Zfhx4, Zbtb6, St18, Pou3f3, Lonp1, Cpsf4, Hdac4, Ctcf, Zhx3, Yy1, Insm1, Nkx2-6, Sox21, Csrnp3, Zfp268,
Sox18, Cxxc1, Hdgf, Zfp599, Gm14322, Rbpj, Fosl2, Ppard, Sox15, Zbed3, Mlxip, Sox8, Orc2, 2010315B03Rik, Gmeb1, Tfap2c, Tcf23, Zfp213, Zfp472, Zfp280c, Zfp184, Zfp160, Snapc4, Hoxb7, Zfp664,
Smyd3, B020011L13Rik, Zfp1004, Zfp932, Ppargc1a, Zfp516, Purb, Stk16, Foxp4, Zbtb9, AB010352, Pot1b, Nkx2-3, Tbl1xr1, Ascl2, Ppara, Smg6, Zfp287, Smad5, Isx, Ago2, Junb, Zkscan5, Sox12, Zgpat,
Skil, Dlx4, Obox6, Zfp58, Tbx20, Msh3, Med12, Casz1, Zbtb43, Esrra, Zfp458, Irf9, Zfp983, Hsfy2, Kdm5b, Zbtb17, Zfp746, Zfp580, Zfp169, Foxg1, Vsx1, Mir214, Elk3, Tfap2b, Mbd3,
Apex1, Zbtb14, Zfp524, Zik1, Emx1, Meis3, Zfp467, Tcfl5, Mcm2, Mitf, Nfil3, Irf3, Zfp850, Foxo1, Myrf, Ehf, Mef2c, Ncor1, Mir208b, Ikzf1, Zkscan4, Pbx2, Patz1, Tnf, Mixl1,
Tiparp, Hoxb4, Klf5, Dmrtb1, Chtop, Zfp641, Fosb, Sp3, Batf2, Zfp449, Macroh2a1, Barx2, Mterf1a, Tinf2, Hdac1, Camta1, Zfp747l1, Hnf4a, Foxd2, Taf9, Wbp2, Rad50, Zkscan14, Gm35315, Msgn1,
Zfp871, Hcfc1, Camta2, Trp53, T, Ncor2, Gata2, Lin28b, Zbtb20, Erg, Zfp872, Prdm16, Hes2, Hoxa11, Ash2l, Zfp652, Erh, Plagl2, Hdac5, Brd7, Smg1, Elf4, Zfp637, Cdiptos, Chaer1,
Cry2, Gatad1, Kcnip3, Jmjd8, Irf8, Stox2, Arid4b, Zfp646, Gm10778, Erf, Spdef, Zfp961, Upf3a, Dlx1, Tfec, Zfp948, Nfatc3, Sox30, Zfp352, Neurog2, Zfp619, Rhox13, Zfp57, Zbtb38, Pax8,
Sfpq, Fezf1, Lhx2, Jmjd4, Cenpc1, Ago1, Gsc, Batf3, Peg3, Cdx2, Zfp433, Zfp942, Satb2, Rfx6, Six3, Onecut3, Bnc1, Zfp882, Zbtb5, Sox1, Tcf4, Zfp534, Foxc2, Glis3, Zfp692,
Smad4, Rad21, Nfe2l3, Nfkb2, Nlrc5, Sox9, Lmx1a, Nsd1, Gsc2, Zbtb18, Nfatc4, Ar, Ncoa3, Kcnh8, Zscan4d, Tsn, Fli1, Zic3, Fubp1, Egr3, Dpf1, Otx1, Thap11, Cdc5lrt9, Nr5a2,
Zbtb32, Zfp536, Atoh8, Smad9, Nfatc2, Cebpa, Kdm2a, Sox17, Atf4, Bnc2, Gata5, Gm10033, Dlx3, Irx4, Zfp582, Zbtb7b, Zfp141, Cdk9, Zfp770, Gm7072, Zic2, Clock, Ten1, Cdc6, Ascl4,
Zfp473, Prrx1, Obox7, Zfp24, Foxi1, Npm1, Zfp131, Zbtb22, Tead3, Pax5, Zfp263, Zfp574, Zeb1, Zfp354a, Zfp605, Hoxc12, Zfp628, Pou3f2, Cic, Zfp597, Zglp1, Onecut1, Rorb, Gmeb2, Atf2,
Brd4, Rag2, Spz1, Zscan2, Cebpb, Ikzf5, En2, Zfp629, Zfp1001, Tead1, Zfp825, Pou6f1, Kdm1a, Atf5, Runx2, Nacc2, Zfp260, Sp4, Smc3, Pou2f3, Gtf2b, Zbtb48, Skor1, Zfp105, Neurod6,
Zfp688, Hoxd4, Tbr1, Zfp971, Zfp26, Zfp523, Kdm6b, Mxd4, Foxb2, Lef1, Six2, Zgrf1, Nfia, Tlr9, Gsx2, Foxr2, Etv5, Npas3, Aebp1, Six4, Zfp879, Zscan4e, Yy2, Zfp960, Zfp981,
BC024063, Nfic, Prdm1, Lrrfip1, Zfp984, Zfp759, Lhx3, Ncl, Hif3a, Zfp39, Sirt3, Maz, Zup1, Elf5, Mcm5, Ell2, Zfp963, Dnmt3a, Nr1h5, Nr1d2, Etv4, Sall2, Nr4a1, Rfx1, Brf1,
Taf1c, Nkx2-1, Hoxb6, Thap1, Mcm10, Myog, Wt1, Zfp600, Relb, Foxi3, Zfp689, Tcf7l1, Bptf, Zfp52, Pbx3, Cdc5l, Zkscan7, Zfp14, Cebpg, Zfp112, Neurog1, Smg7, Ruvbl2, Rara, Hoxa13,
Zfp335, Hic1, Foxa3, Zfp454, Hes5, Prmt1, Foxm1, Zfp418, Nabp2, Esx1, Zfp423, Telo2, Twist2, Zfp575, Drgx, Zfp985, Dmbx1, Zfp146, Zfp998, Elf2, Sox6, Mecom, Taf1, Mynn, Ogg1,
Crem, Bhlhe22, Nkx2-4, Nacc1, Etv1, Snai2, Tbx6, Men1, Klf10, Blvra, Zfp507, Zfp148, AU041133, Myb, Bach2, Ctc1, Vax2, Gm14325, Zfp219, Otx2, Hnf1b, Foxe1, Orc5, Ahr, Obox5,
Nfilz, Nkx3-1, Zfp786, Zfp954, Runx1, Actn4, Suv39h1, Pif1, Nfyb, Zfp683, Npas2, Rfx8, Zfp62, E2f4, Zfp978, Rex2, Zfp1005, Zfp626, Atxn3, AI987944, Zkscan8, Zfp410, Ascl1, Deaf1, Foxn4,
Hdac2, Hmga1, Foxl1, Neurog3, Jdp2, Zfat, Mbnl2, Mycs, Eef1d, Heyl, Klf15, Mtf2, Zfp30, Hoxc10, Foxk2, Zbed6, Nrl, Gm14403, Zfp1010, Orc1, Nrip1, Irf4, Sp8, Bdp1, Six6,
Egr2, Spi1, Osr2, Zfp358, Osr1, Carf, Mrtfa, Zfp266, A630089N07Rik, Pax9, Zfp462, Per1, Creb3l4, Esrrb, Nr2e1, Cbx4, Zfp827, Rxra, Ebf2, Tgif2, Wiz, Stat1, Alx1, Cdc5lrt8, Zfp715,
Zfp563, Sox5, Nr4a3, Rhox11, Prdm4, Dlx5, Zbtb21, Neurod1, Tcf15, Ell3, Gli2, Zfp275, Zfp760, Kdm2b, Top1, Zfp451, Pgr, Usf2, Taf2, Tfe3, Zfp1006, Zbtb11, Obox1, E4f1, Zfp946,
Nkx6-2, Ybx1, Uhrf1, Crebbp, Acd, Nfkb1, Zfp787, Mmp12, Cux2, Thrb, Yap1, Cdk5rap2, Zfp110, Rrn3, Zfp1, Rest, Mypop, Npas1, Cebpe, Gfi1b, Nfe2l1, Rfx3, Gsx1, Zfp982, Tfap2a,
Dmrt3, Gm6871, Figla, Hes1, Pou2f2, Hnf4g, Xpa, E2f2, Olig2, Hoxd10, Nhlh1, Hand1, Bhlha9, Helt, Mtf1, Tlx3, Mycn, Bmal2, Duxf4, Foxc1, Dmrta1, Hes7, Cc2d1b, Zfp668, Terf1,
Rarg, Pou5f2, Gm14401, Zfp944, Zbtb25, Zfp334, Myef2, Maff, Zfp647, Hoxc13, Mzf1, Mafk, Irx1, Tfeb, Jund, Hand2, Zfp853, Zfp2, Zbtb24, Nr3c2, Terf2, Nr2c2, Nkrf, Six5, Ikzf4,
Rfc1, Alx4, Pou2f1, Runx3, Ncoa1, Mafb, Rxrg, 2610021A01Rik, Etv6, Med1, Ddn, Klf1, Zfp846, Csrnp1, Tbx4, Gm17655, Tbx15, Gbx1, Zbtb7a, Vdr, Pax1, Gata6, Zfp644, Tbl1x, Foxq1,
Hoxa2, Zfp780b, Tgif1, Chd3, Gabpb2, Arid5b, Msx1, Pitx2, Zfp521, Gbx2, Hivep2, 2610008E11Rik, Hif1a, Prrx2, Zfp949, Tfdp2, Esr2, Lhx1, Pdx1, Hoxd3, Foxp1, Prdm15, Msx2, Ctcfl, Vax1,
Lhx4, Suz12, 5730507C01Rik, Six1, Zfp750, Glis1, Zfp941, Nkx3-2, Sox2, Pou4f1, Spic, Sohlh2, Nfe2l2, Gm4924, Etv2, Creb3, Rora, Zbtb33, Zfp512b, Pax3, Zbtb8a, E2f1, Hoxa1, Srf, Foxl3,
Lbx2, Dach1, Tbx1, Klf17, Nr0b1, Zfp51, Zfp979, Atf6, Msx3, Zbtb10, Smarca2, Foxe3, Hmx3, Ovol1, Zfp704, Prdm14, Neurod4, Zfp955b, Pgbd1, Zic5, Ell, Dbp, Nr1h4, E2f5, Pitx3,
Zfp69, Usp3, Phox2b, Safb, Evx2, Gm14399, Zfp28, Nhlh2, Zfx, Erbb4, Zfp595, Atf7, Gm14443, Mafa, Hsf2, Cry1, Sox3, Zfp280d, E2f7, Hoxc11, Zfp236, Zfp639, Msh2, Zfhx3, Barhl2,
Stox1, Hbp1, Pknox2, Rbbp5, Hhex, Bcor, Rpa1, Emx2, Csrnp2, Stat4, Hnf1a, Atf6b, Zfp513, Hoxd11, Erfl, Cbfb, Dhx9, Prop1, Zfp46, Lhx5, Cebpd, Tead2, Hnrnpab, Maf1, Gm2381,
Mybl1, Stn1, Zscan20, Gtf2ird1, Mlh3, Gcm1, Nfxl1, Tet3, Thrap3, Nr2f6, Zfp354b, Hey1, Pot1a, Tbx18, Nfya, Wdr77, Hoxc8, Orc4, Klf14, Zc3h8, Adnp, Obox3, Tardbp, Scrt2, Tbpl1,
Klf8, Trps1, Zfp994, Creb3l3, Zfp773, Twist1, Zfp37, Cxxc5, Rbmx, Lmnb1, Cdx1, Zscan26, Mterf3, Zfp64, Zscan5b, Foxp3, Zfp35, Mtpn, Gata1, Ybx3, Tead4, Smad3, Zfp384, H2az1, Zbtb49,
Maf, Kmt2d, Mlx, Hivep1, Zfp993, Foxj3, Suv39h2, Hoxa3, Mbd1, Tcf20, Tlx2, Spib, Atf3, Myt1l, Nlrp3, Zfp579, Hmgb1, Gatad2b, Taf7, Rad23b, Foxb1, Mterf2, Hoxa4, Zfp708, Tsnax,
Hoxd9, Zfp950, Zfp296, Rag1, Zfp367, Pax7, Zfp771, Sox10, Dmtf1, Preb, Zfp90, Cdx4, Nr1i3, Smarca4, Zfp382, Lhx8, Foxr1, Kmt2a, Zfp59, Nfib, Fosl1, Arid5a, Egr4, Foxa1, Ezh2,
Rfx4, Creb1, Myf6, Zfp442, Tbx22, Zfp873, Nanog, Sohlh1, Zkscan6, Zfp992, Nr4a2, Vsx2, Mesp1, Stat2, Rorc, Zfp174, Tef, Foxd1, Cxxc4, Pou4f3, Bbx, Foxo6, Gm7324, Sox7, Rel,
Neurod2, Zfp821, Hoxa7, Eomes, Gcm2, Zfp551, Ddit3, Pou6f2, Mycl, Zfp277, Hlx, Bcl11b, Hmx1, Hoxd1, Lhx9, Per2, E2f6, Zfp12, Zbtb41, Bcl6b, Zfp809, Zfp558, Ikzf3, Phox2a, Zbtb34,
Zfp667, Rbl1, Nrf1, Mterf1b, Hoxa5, Stat6, Zbtb4, Tstd1, Tcf24, Bach1, Zfp712, Zscan4c, Zfp612, Hoxc4, Zfp616, Zfp97, Gm614, Hsf1, Pparg, Rbl2, Klf6, Zfp930, Pura, Zfp212, Upf2,
Isl1, Snapc3, Sp5, Zfp395, Klf13, Gtf2a1, Otp, Insm2, Etv3, Smad6, Mga, Zfp267, Pknox1, Sp6, Plagl1, Ddx11, Zfp408, Zfp282, Vezf1, Zfp81, Gli1, Hmga2, Hnrnpl, Zfp11, Atf1,
Aire, Myrfl, Rhox10, Hoxb3, Zfp229, Irx5, Jun, Zfp329, Rhox12, Ncoa2, Zbtb45, Hmbox1, Zbtb37, Muc1, Creb3l2, Ptbp1, Uty, Zbtb1, Terf2ip, Zfp980, Mnt, Xrcc5, Hnrnpd, Foxd4, Tcf12,
Zfp764l1, Lmx1b, Sox4, Tcf21, Zfp677, Tbx19, Srebf2, AW146154, Nkx2-9, Satb1, Lyl1, Zfp322a, Obox2, Mecp2, Zbtb7c, Hm629797, Rbbp4, Prdm9, Xrn2, Klf11, Zscan29, Platr25, Zbtb12, Zfp735, Zbtb46,
Cbx3, Nr2f2, Tal2, Ascl3, Obox8, Grwd1, Usf1, Hoxb13, Zfp740, Gm45871, Pou2af2, Nkx1-1, Pias1, Pola1, Foxl2, Dmrt1, Meis2, Brca1, Hes3, Hoxd12, Nfx1, Elk1, Irx3, Zfp120, Klf9,
Hoxb9, Zfp988, Nkx6-3, Rb1, Zfp775, Sirt1, Brf2, Zfp42, Zfp60, Tbx5, Zfp142, Rhox4g, Klf3, E2f3, Gata4, Zfp710, Ehmt2, A430033K04Rik, Zfp655, Zfp239, Lrwd1, Nfe2, Rarb, Zfp407, Mta2,
Rfxank, Ubtf, Irf7, Zfp92, Rbmxl1, Rfx2, Mxi1, Tcf7, Foxs1, Zfp457, Trp53bp1, Foxj2, Zfp865, Sox14, Sox11, Chchd2, Mkx, Zfp820, Hsf3, Ferd3l, Foxd3, Tcf7l2, Rps3, Hsf4, Nkx2-2,
Zfp711, Hsf5, Hes6, Prdm11, Usf3, Hnrnpa2b1, Foxf2, Myf5, Dmrta2, Nfkbiz, Ets2, Arnt, En1, Zfp366, Pou5f1, Gm15446, Zfp811, Zfp999, Foxn3, Meox1, Nr1h2, Fbxl19, Gzf1, Ptf1a, Zfp426,
Zfp784, Kdm5a, Hoxb8, Carm1, Tug1, Gm32687, Klf7, Zscan4f, Zfp386, App, Ciart, Foxn1, Pax4, Crx, Trp73, Nobox, Dmrt2, Zfp952, Elf1, Atoh7, Zfp995, Kat7, Ebf1, Irx6, Bcl11a,
Mxd3, Grhl3, Gtf2a1l, Trim24, Prdm10, Thra, Fev, Pogz, Foxo4, Zfhx2, Gm21411, Pbx4, Zfp560, Bend3, Smg5, Nr6a1, Zfp990, Nkx2-5, Ccnt1, Meox2, Tet1, Zscan12, Gabpa, Ercc6, Nsd2,
Hoxa6, Tal1, Foxp2, Foxj1, Barhl1, Nr2e3, Kdm6a, Gtf3c2, Kcnh2, Tbx3, Zfp931, Zfp143, Scrt1, Arap1, Zfp383, Sall1, Cdc45, Zfp175, Irx2, Tcf3, Hoxb5, Sim1, Zfp808, Rfxap, Bhlhe40,
Dnmt1, Tbx21, Zbtb26, Mta3, Foxi2, Rpa2, Zfp54, Sp9, Skor2, Klf16, Elf3, Snai1, Sry, Zfp40, Pax2, Mef2d, Nfatc1, Hnrnpa1, Ovol3, Ebf4, Ccar1, Litaf, Gfi1, Olig3, Gata3,
Tfcp2l1, Smad2, Mef2b, Zfp276, Atoh1, Zeb2, Zfp764, Rnf10, Sim2, Tfap4, Prdx5, Zscan10, Zscan4b, Zfp934, Macroh2a2, Zfp27, Rreb1, Eno1, Sub1, Zfp607b, Tfam, Tfap2e, Taf1b, Klf4, Pou4f2,
Dlx6, Bhlhe41, Gm14444, Msc, Per3, Pbx1, Zfp41, Srebf1, Bmal1, Stat5a, Barx1, Nr1d1, Zic1, Hmx2, Zbed4, Irf1, Hdac6, Klf2, Zfp738, Batf, Polrmt, Foxo3, Sp7, Evx1, Bcl2,
Kat2b, Isl2, Pou1f1, Gm3604, Zfp354c, Tfdp1, Gm14295, Fezf2, Zfp989, Smarcb1, Myc, Foxn2, Nkx1-2, Pax6, Nr2f1, Cc2d1a, Snapc1, Hoxd8, Sp2, Gm14418, Lhx6, Chd2, Ubp1, Polr2a, Hivep3,
Basp1, Drap1, Nr1h3, Hoxb2, Stat5b, Epas1, Shox2, Prox1, Ep300, Nfat5, Ets1, Ebf3, Onecut2, Trp63, Rfx7, Elk4, Zfp788, Mafg, Dach2, Kmt2b, Bhlha15, Dhx36, Esrrg, Zfp3, Nfix,
Irf6, Ikzf2, Repin1, Mtor, Olig1, Zfp648, Zfp937, Hinfp, Plag1, Sp1, Foxa2, Zfp128, Zfp977, Zkscan17, Wrn, Atmin, E2f8, Zkscan1, Rsl1, Pcbp1, Hoxc9, Rela, Hoxd13, Hesx1, Irf5,
Duxf3, Rxrb, Zfp182, Creb3l1, Gm14412, Smad1, Alx3, Zkscan16, Hoxc5, 4930522L14Rik, Creb5, Nr2c1, Mybl2, Npas4, Fos, Zfp444, Lbx1, Setx, Arnt2, Gli3, Zfp362, Myod1, Bcl6, Scx, Zfp217,
Sox13, Arx, Zfp553, Zbtb16, Nme1, Xbp1, Pou3f4, Zfp281, Hlf, Zfp202, Xrcc6, Zfp672, Zfp13, Mef2a, Hnrnpk, Orc3, Mlxipl, Arid4a, Cux1, Noto, Mnx1, Mta1, Prox2, Meis1, Bsx,
Tfcp2, Purg, Tbx10, Zscan21, Zfp74, Snai3, Ankrd23, Foxh1, Crebrf, Pitx1, Abl1, Prdm2, Hey2, Nfyc, Cfdp1, Myt1, Hoxb1, Rere, Ascl5, Calcoco1, Grhl2, Zfp867, Alkbh2, Grhl1, Zfp758,
Zfp82, Glis2, Zfp707, Ski, Zfp691, Zfp583, Nr5a1, Rbpjl, Etv3l, Ovol2, Zic4, Prmt5, Zfp493, Zfp697, Top2a, Tfap2d, Pou3f1, Foxf1, Chd7, Nr1i2, Mesp2, Max, Zfp316, Zfp976, Foxk1,
Bahd1, Blm, Mybbp1a, Mxd1, Rax, Dhx33, Esr1, Ubtfl1, Egr1, Klf12, Nkx6-1, Gm12258, Rfx5

Exact source: GO:0043565
